Transcription factor: ASCL2 (achaete-scute family bHLH transcription factor 2)
Species: Homo sapiens
Database: ChEA3 tissue library, prostate
Content: genes co-expressed with the factor in samples of this tissue

Co-expressed genes (300):
IMP4, ZNF428, FGF22, EMILIN3, RPL5P12, ZNF90P3, RP11-804M7.1, SRL, SFXN4, CSTL1, TIMM13, MT3, HMGB1P1, DMRTB1, ARHGEF19, H1-9P, DAZ1, FGFBP3, CCDC34, OLFM3, OR7E14P, CTC-454I21.3, DAZ2, RPS11P6, RP11-354K4.1,
PLA2G4A, RPL5P24, PSD2, POLR3K, TMEM223, NOXO1, OR5G3, SPIB, RPL12P27, ANKRD16, KRTAP9-6, HOXA4, RP11-691N7.6, HMX2, MTND4P30, POU2F3, ODAPH, AC104978.1, GFI1B, ECE2, NR1I3, YBX1P1, RPL21P122, RP11-345J4.5, MTCO1P25,
RP11-732A19.1, GINS2, RPL13AP6, RP11-234N17.1, AL354828.1, COPS6, SUN3, MGMT, RP11-692M12.5, FUZ, RP11-90O23.1, RP11-36C20.1, SHC1P2, PTGDR2, RSPO4, RP11-542C16.2, PIK3R5, AC009967.3, PSMD10P2, AC008686.1, AIPL1, DHRS7B, FAM86C2P, SLA2, ISM2,
MIEN1, CTU1, CCL15, CHIAP2, RPL12P12, ALKBH4, POLD4, YWHAEP1, RPL23AP57, BRICD5, MIR9-1HG, SH2D7, RP11-130L8.3, OLIG2, SMDT1, HMGB1P5, RPL5P9, COL9A3, TBCAP2, PPP1R27, ARL14EP, MRPL48, MYL10, PTRH1, IGDCC3,
FAM110A, DND1, MFNG, SUPT4H1, UQCC3, RGS21, P2RY11, NPB, RP11-48B14.1, POU2AF2, PDCL2, SLC39A4, DNASE2, HMX3, OLIG1, LIPT2, RP11-983G14.3, FAM133DP, RP4-785G19.2, RMND5B, DYDC1, MESD, ST13P2, RPF2, BNIP3P1,
DBIL5P, B3GNT4, MGC2752, RP1-296G17.3, MPV17L2, TIMM22, GEMIN7, GALNT9, RP11-290O12.1, AC111200.2, MTND1P10, RP11-10G12.2, FIBP, COA8, PROX1, SRPK2P1, RSU1P2, DGCR6, RPS26, RPP38, CCDC107, RAD9A, TIMM50, CATSPERH, RSPH9,
PHKG1, TTYH1, DNAJC17, RP4-566D2.1, RPS8P10, CCDC74BP1, SPDYE7P, ST13P15, SIX3, MTND2P12, ZNF257, MXD3, RP11-315D16.2, MIXL1, RPSAP75, NDUFS6, DNAJB12, CTC-484M2.1, TREX2, FOXP3, TIMM8B, NMU, RP11-529A4.12, PECR, DEGS2,
ANKRD19P, RP11-734E19.1, ZNF414, GS1-309P15.4, SNRNP35, FBXL15, OR6R2P, PIPSL, LIN28B, CABP7, NR2C2AP, CTC-479C5.12, RPL13AP3, CD72, TMPRSS5, P2RX3, POU6F2, RP11-23E10.4, THOC2, HOXC9, PIGM, C17orf67, ALKBH7, METRN, COMMD9,
FAM221B, SH2D6, KRT42P, FRG1FP, LIN7B, PPP1R14D, EIF5AL1, RP11-356M20.2, GP1BB, RPL23AP38, RBM38, TNFSF8, RASAL1, RPL12P42, POLR2L, CMB9-22P13.1, DNAJC30, DPP6, JMJD8, NTMT1, SNRNP48, MRGBP, ARID3A, NPM1P4, FOXH1,
ZNRD2, ZG16, FAM124A, GBP1P1, RCOR2, MTCO3P13, SLC25A48, MRPS11, EXOSC9, CRLF2, RP11-24B13.2, CTD-2192J16.22, OR5G5P, GCC1, CENPK, ACTG1P22, RGS13, DALRD3, HEPACAM2, AC013474.4, GRK4, MNS1, ENOX2, QTGAL, DGAT1,
STK16, PDILT, BRD7P2, RP11-480O10.2, CORO2B, C1orf35, HMGN1P38, AD000671.6, AC004953.1, HDDC2, GAGE1, SLC49A3, LSMEM2, TRMT2A, ACTL8, RP11-54D18.4, NKPD1, RP11-3B12.4, ROM1, RP11-628J14.1, NENF, ANAPC7, CHCHD5, RP11-330H6.5, KCTD19,
AP006294.2, GPATCH1, ING2, SYNPO2L, BMX, RAB13, HOATZ, LL0XNC01-131B10.2, NRTN, RNASEK-C17orf49, TRAPPC5, RP11-701I24.1, RP11-434D2.9, EPN3, RPL23AP31, EIF2S2P2, MMAB, AC009950.1, AC129778.2, RP11-34P1.1, LYPD4, USP41P, ARHGAP19-SLIT1, RP11-443I9.1, C6orf15
